Organism: Drosophila melanogaster
Source: FlyBase signaling pathways

Members (11):
- dpp (decapentaplegic)
- gbb (glass bottom boat)
- Mad (Mothers against dpp)
- mav (maverick)
- Med (Medea)
- put (punt)
- sax (saxophone)
- scw (screw)
- shn (schnurri)
- tkv (thickveins)
- wit (wishful thinking)

Pathway: Bmp signaling pathway core components (BMP-C)
Identifier: FBgg0001085
Parent terms: subgroup of Bmp signaling pathway (BMP-MAD)
